systemic lupus erythematosus
Rattus norvegicus, Rat Genome Database disease ontology annotations

A lupus erythematosus that is an inflammation of connective tissue marked by skin rashes, joint pain and swelling, inflammation of the kidneys and inflammation of the tissue surrounding the heart.

Identifier: DOID:9074
Synonyms: disseminated lupus erythematosus; Libman Sacks disease; lupus erythematosus disseminatus; SLE; SLEH1; SLE - systemic lupus erythematosus
Parent terms: is a connective tissue disease; is a lupus erythematosus; is a Inflammation
Child terms with annotated genes: lupus nephritis (53); Systemic Lupus Erythematosus 17 (1); Systemic Lupus Erythematosus 16 (1); Lupus Vasculitis, Central Nervous System (4); C1q Deficiency (3); Systemic Lupus Erythematosus 18 (1)
Evidence codes: IDA direct assay; ISO sequence orthology; ISS sequence or structural similarity

Genes annotated directly (167):
- Tlr5: ISO from CTD; ISO from ClinVar PMID:25741868 | susceptibility, ISO from OMIM
- Tab3: ISO PMID:22660635
- Tnfrsf1b: severity, ISO PMID:8393677
- Cat: ISO from CTD PMID:27497885
- Il23r: ISO PMID:21110900
- Def6: ISO from CTD PMID:26808113; ISS from MouseDO
- Prf1: severity, ISO PMID:21906646
- Nat2: susceptibility, ISO PMID:10599336
- Ifih1: ISO from CTD PMID:19838195; ISS from MouseDO
- Dnase1: ISO from CTD; ISO from ClinVar PMID:10835632; ISS from MouseDO | susceptibility, ISO from OMIM
- Cr2: ISO from CTD; ISO from ClinVar PMID:17576681; ISO PMID:9233655 | susceptibility, ISO from OMIM
- Mir146a: ISO PMID:22660635
- Prl: ISO from CTD PMID:14870917
- Gstm1: susceptibility, ISO PMID:20226777
- C5ar1: ISO PMID:17544263
- Il17a (interleukin 17A): ISO PMID:20493423; ISO PMID:22660635
- Nod2: ISO PMID:21886831 | susceptibility, ISO PMID:16642031
- Sh2b3: ISO from CTD PMID:19838195
- Hspa1a: ISO PMID:20498198
- Tab2: ISO PMID:22660635
- Hspa1l: ISO PMID:20498198
- Esr2: ISO PMID:17336162; ISO PMID:17874259; ISO PMID:20627037 | susceptibility, ISO PMID:20305046; ISO PMID:20961965
- Pcnx3: ISO from CTD PMID:26808113
- Fcgr2b: ISO from CTD; ISO PMID:19502269; ISO from ClinVar PMID:25741868; 1 more | severity, ISO PMID:26084639 | susceptibility, ISO from OMIM; ISO PMID:15153543; ISO PMID:15895258 | treatment, ISO PMID:18156625; ISO PMID:20530521
- Stat4: ISO from OMIM; ISO from CTD PMID:18204446; ISO PMID:18516230; 5 more | onset, ISO PMID:23049788 | treatment, ISO PMID:16920939
- Rasgrp1: ISO from CTD PMID:26808113; ISS from MouseDO
- Ace: ISO from GAD PMID:15118671
- Phrf1: ISO from CTD PMID:18204446
- Jak2: ISO PMID:21880982
- Apoa1: severity, ISO PMID:20131231 | treatment, ISO PMID:20482780
- Ets1: ISO from CTD PMID:19838193
- Sftpd: ISO PMID:19833760
- Nos2: ISO PMID:22011580
- Bank1: ISO from CTD PMID:18204447 | susceptibility, ISO PMID:18204447
- Dnase1l3: ISO from CTD PMID:22019780; ISO from ClinVar PMID:25741868
- Ager: ISO PMID:22513366
- Il10: ISO PMID:12486603; ISO from CTD PMID:19838195
- Ca2: ISO PMID:12806141
- Crp: ISO from CTD PMID:17718048; ISO PMID:8261665 | disease progression, ISO PMID:17014014 | treatment, ISO PMID:8261665
- Ccr5: ISO PMID:21180278
- Ikzf1: ISO from CTD PMID:19838193
- C4a: ISO PMID:17503323
- Mefv: ISO from ClinVar PMID:10090880
- Clu: ISO PMID:10090169; ISO from CTD PMID:15304052
- Il1b: ISO PMID:15470475; ISO PMID:22660635
- Ciita: ISO PMID:15897313 | resistance, ISO PMID:17693604
- Tcf7: ISO from CTD PMID:26808113
- Tlr4: ISO PMID:19841185
- F2: ISO PMID:20807656 | susceptibility, ISO PMID:21239755
- Clec16a: ISO from CTD PMID:19838195
- Pgf: ISO PMID:19276301
- Jazf1: ISO from CTD PMID:19838195
- Snrpd3 (small nuclear ribonucleoprotein D3 polypeptide): ISO PMID:17640359
- Ccr3: severity, ISO PMID:21180278
- Fcgr3a: ISO PMID:21370226; ISO PMID:25154742 | susceptibility, ISO PMID:18625651
- Ca1 (carbonic anhydrase 1): ISO PMID:12806141
- Dnmt1: ISO PMID:21595664
- C3: severity, ISO PMID:7510492
- Retn: ISO PMID:21885493
- Sod2: ISO PMID:14611903
- Slc11a1: ISO PMID:21233146
- Epor: ISO PMID:23151030
- Tnf: ISO PMID:11607787; ISO from ClinVar PMID:12759288; ISO PMID:15642275; 1 more
- Eln: ISO PMID:12643515
- Sell: ISO PMID:20512127
- Mir23b: ISO PMID:22660635 | treatment, ISO PMID:22660635
- Rpl12: ISO PMID:11161982
- Trex1: ISO from ClinVar PMID:16845398; ISO from CTD PMID:17660818 | susceptibility, ISO from OMIM
- Irak4 (interleukin-1 receptor-associated kinase 4): ISO from CTD PMID:28003376
- Cast: ISO PMID:12367559
- Snrpc: ISO PMID:8647956
- Tlr7: ISO from ClinVar PMID:38324161; ISS from MouseDO
- Cyp1a1: ISO PMID:10599336; ISO PMID:14611903 | susceptibility, ISO PMID:19561157
- RT1-Ba: ISO from CTD PMID:11436868
- Tfpi: ISO PMID:11709459
- Tnfsf4: ISO from CTD PMID:18059267
- mt-Atp6: ISO PMID:18708297
- Thbd: ISO PMID:18484695
- Il1rn (interleukin 1 receptor antagonist): ISO PMID:17176440; ISO PMID:20805419
- Cd226: ISO from CTD PMID:26808113
- Adamts13: ISO PMID:12935979
- Tnfaip3: ISO from CTD PMID:19165918
- C4b: ISO PMID:17503323; ISS from MouseDO
- Cd40: ISO PMID:23256180 | susceptibility, ISO PMID:21914625
- Tert: ISO from CTD PMID:26808113
- Blk: ISO from ClinVar PMID:18204098; ISO PMID:19180478; ISO from CTD PMID:19838193
- Card11: ISO from ClinVar PMID:28492532
- Il2: ISO PMID:6421522
- Ywhab: ISO from GAD PMID:15118671
- Ptgs2: ISO from CTD PMID:17761345
- Tnfrsf1a: severity, ISO PMID:8393677
- Chaf1a (chromatin assembly factor 1 subunit A): ISO PMID:24836587
- Bltp3a: ISO from CTD PMID:19838195
- Ifng: ISO PMID:22660635; ISO PMID:22759859; ISO PMID:29925830
- Ldlr: ISO PMID:19811272
- Ctla4: ISO PMID:18185908; ISO from ClinVar PMID:25741868 | disease progression, ISO PMID:19966213
- Irf5: ISO from CTD PMID:18204446; ISO from ClinVar PMID:25741868 | susceptibility, ISO from OMIM
- Adipoq (adiponectin, C1Q and collagen domain containing): ISO PMID:19109165
- Il5: ISO PMID:23054011
- C3ar1: ISO PMID:17544263
- Ccl4: disease progression, ISO PMID:16924394
- Acp5: ISO from ClinVar PMID:21217752
- Syngr1: ISO from CTD PMID:26808113
- Chek2: ISO from ClinVar PMID:15492928
- Snrnp70: ISO PMID:10940910; ISO PMID:22454191
- Tlr9: ISO PMID:21592581 | severity, ISO PMID:16973389 | susceptibility, ISO PMID:19130296
- Il13: ISO PMID:12051401
- Ppp2r2b: ISO PMID:21746932
- Cd4: treatment, ISO PMID:7914411
- Il6: ISO from CTD PMID:18158872
- Snrpd2: ISO PMID:11823543
- Prdm1: ISO from CTD PMID:19838195; ISS from MouseDO
- Pdcd1: ISO PMID:17228327; ISO PMID:19116915; ISS from MouseDO
- Snrpd1: severity, IDA PMID:12571858
- Cd40lg: ISO PMID:20726330; ISO from CTD PMID:28793932; ISO PMID:9036998; 1 more
- Cx3cr1: severity, ISO PMID:21180278
- Unc93b1: ISO from ClinVar PMID:38780621; ISS from MouseDO
- Rpl14 (ribosomal protein L14): ISO PMID:12051391
- Mbl2: ISO PMID:21510992 | susceptibility, ISO PMID:11561111
- Itgam: ISO from CTD PMID:18204446
- Ptpn22: ISO PMID:17092257; ISO from CTD PMID:18204446; ISO PMID:23076337 | susceptibility, ISO PMID:18981062; ISO PMID:23950893
- Il21: ISO from CTD PMID:17911475 | susceptibility, ISO PMID:23236436
- Siglecf: ISO from CTD PMID:26808113
- Il21r: ISO from CTD PMID:17911475; ISO PMID:19164519; ISO PMID:19644854; 1 more
- Pxk: ISO from CTD PMID:18204446
- Fcgr2a: ISO PMID:14747618; ISO PMID:17092257; ISO PMID:17557887; 4 more | susceptibility, ISO from OMIM
- Tap2: susceptibility, ISO PMID:12634240
- Ccl2: susceptibility, ISO PMID:20414371
- Csf1: ISO PMID:15383612
- Mir196a2: ISO from CTD PMID:27816459
- Mmd: ISO PMID:31684818
- Ddx3x: ISO from ClinVar PMID:25741868
- Cxcr2: severity, ISO PMID:14596426
- Slc15a4: ISO from CTD PMID:19838193
- RT1-Bb: ISO PMID:18552411; ISO PMID:21658414 | susceptibility, ISO PMID:12651073
- Il4: ISO from CTD PMID:18158872
- C1qa: ISO from CTD PMID:8840296; ISS from MouseDO
- Klkb1 (kallikrein B1): susceptibility, ISO PMID:19307730
- RT1-Db1: ISO from CTD PMID:11436868; ISO PMID:20191587; ISO PMID:21658414 | susceptibility, ISO PMID:12651073
- Hspa1b: ISO PMID:20498198
- Cd80: ISO PMID:20653937
- Aspm: ISO from ClinVar PMID:19028728
- Cd46: severity, ISO PMID:22247341
- Atrip: ISO from ClinVar PMID:16845398
- Hspd1 (heat shock protein family D (Hsp60) member 1): ISO PMID:8255671
- Eng: ISO from ClinVar PMID:17576681
- Rasgrp3: ISO from CTD PMID:19838193
- Irf8: susceptibility, ISO PMID:27021335
- Socs1: ISO from ClinVar; ISO PMID:14499118
- Ncf1: ISO from CTD PMID:28135245
- Dnase2: ISO from ClinVar
- Mmp1: ISO PMID:9972954
- Vcam1: severity, ISO PMID:18693542
- Cfb: ISO from CTD PMID:19838195
- Mki67: ISO PMID:21693493
- Fas: ISO from CTD PMID:36999444; ISO PMID:7531628; ISO PMID:9182923; 1 more | susceptibility, ISO PMID:23053964
- P2ry12: ISO from CTD PMID:15304052; ISO PMID:15304052
- Il12b: ISO from CTD PMID:19838195
- C2: ISO PMID:6409476
- Parp1: ISO PMID:17182544
- Tnip1: ISO from CTD PMID:19838193
- Csk: ISO from CTD PMID:23042117
- Vim: ISO PMID:3780056
- Anxa3: ISO from CTD PMID:22446963
- Agtr2: ISO PMID:21900645
- Pik3cg: ISO PMID:16365454
- Cfh: susceptibility, ISO PMID:21637784

Genes annotated directly: ISS from MouseDO (22):
- Cdkn1a (cyclin-dependent kinase inhibitor 1A)
- Ep300 (EP300 lysine acetyltransferase)
- Gadd45a (growth arrest and DNA-damage-inducible, alpha)
- Ikzf3 (IKAROS family zinc finger 3)
- Inpp5d (inositol polyphosphate-5-phosphatase D)
- Jak1 (Janus kinase 1)
- Junb (JunB proto-oncogene, AP-1 transcription factor subunit)
- Lbr (lamin B receptor)
- Lyn (LYN proto-oncogene, Src family tyrosine kinase)
- Man2a1 (mannosidase, alpha, class 2A, member 1)
- Mims2 (mitochondrial inner membrane scaffold 2)
- Mta2 (metastasis associated 1 family, member 2)
- Pld4 (phospholipase D family, member 4)
- Polb (DNA polymerase beta)
- Pparg (peroxisome proliferator-activated receptor gamma)
- Ptprc (protein tyrosine phosphatase, receptor type, C)
- Rassf5 (Ras association domain family member 5)
- Rc3h1 (ring finger and CCCH-type domains 1)
- Ro60 (Ro60, Y RNA binding protein)
- Rxra (retinoid X receptor alpha)
- Tnfrsf13b (TNF receptor superfamily member 13B)
- Traf3ip2 (Traf3 interacting protein 2)

Shown not to apply (9):
- Tap1 (transporter 1, ATP binding cassette subfamily B member): no association, ISO PMID:9014588
- Fcgr2b : no association, ISO PMID:26084639
- Ccl2 : no association, ISO PMID:11844145
- Crp : no association, ISO PMID:20039408
- Fcgr2a : no association, ISO PMID:11561111
- Dnmt1 : no association, ISO PMID:18194272
- Ciita : no association, ISO PMID:17711409
- Tap2 : no association, ISO PMID:9014588
- Tnfrsf1b : no association, ISO PMID:11607787

Further genes annotated to more specific terms (23):
Apoc3, C1qb, C1qc, Ccl3, Ccr1, Col1a1, Egf, Il18, Ina, Mir125a, Mmp2, Mmp9, Mpo, Mtor, Muc20, Nr3c1, Otub1, Selp, Serping1, Snrpe, Stat1, Stat6, Tnfrsf11b
